Organism: Homo sapiens
Source: DSigDB
Evidence: PubChem bioassay activity

Targets (4):
- AR (androgen receptor): Potency 2.371 uM
- ESR1 (estrogen receptor 1): Ratio Potency (uM) 2.12929 uM; Potency 3.0107 uM
- PTGER2 (prostaglandin E receptor 2): Potency 16.6261 uM
- TDP1 (tyrosyl-DNA phosphodiesterase 1): Potency 1.0593 uM; Potency 1.1886 uM

Compound: Bardoxolone methyl
